CA5BP1
Homo sapiens, miEAA, NPInter mature

microRNAs (12):
hsa-miR-520c-3p, hsa-miR-520a-5p, hsa-miR-520f-3p, hsa-miR-215-5p, hsa-miR-3184-3p, hsa-miR-520b-3p, hsa-miR-520d-5p, hsa-miR-302d-3p, hsa-miR-302a-3p, hsa-miR-520e-3p, hsa-miR-302b-3p, hsa-miR-192-3p
